Organism: Homo sapiens
Source: Enrichr library PFOCR Pathways 2023
Set type: genes read from a pathway figure of a published paper
Resource: https://pfocr.wikipathways.org/

Genes (9):
HGF, GAB1, PLCG1, CBL, MET, SRC, CRK, GRB2, STAT3

Gene list: PMC3225017 F2
Study: PMC3225017
